Organism: Rattus norvegicus
Source: Rat Genome Database disease ontology annotations
Evidence codes: ISO sequence orthology

Genes annotated directly (1):
- Scn10a (sodium voltage-gated channel alpha subunit 10): ISO from ClinVar PMID:25741868

Disease: fasciitis
A connective tissue disease characterized by inflammation located in the fascia.
Identifier: DOID:9598
Synonyms: Fasciitides; Fascitides; Fascitis
Parent terms: is a musculoskeletal system disease; is a connective tissue disease; is a Inflammation
